# GO0072686 mitotic spindle

Organism: Homo sapiens
Source: miEAA, miRWalk GO mature

microRNAs (51):
- hsa-let-7b-5p
- hsa-let-7e-5p
- hsa-miR-1-3p
- hsa-miR-100-5p
- hsa-miR-103a-3p
- hsa-miR-106b-5p
- hsa-miR-132-3p
- hsa-miR-137-3p
- hsa-miR-149-5p
- hsa-miR-16-5p
- hsa-miR-17-5p
- hsa-miR-185-5p
- hsa-miR-18a-5p
- hsa-miR-192-5p
- hsa-miR-193b-3p
- hsa-miR-195-5p
- hsa-miR-196a-5p
- hsa-miR-21-5p
- hsa-miR-215-5p
- hsa-miR-216a-5p
- hsa-miR-221-3p
- hsa-miR-222-3p
- hsa-miR-224-5p
- hsa-miR-23b-3p
- hsa-miR-25-3p
- hsa-miR-26b-5p
- hsa-miR-27a-3p
- hsa-miR-27b-3p
- hsa-miR-29a-3p
- hsa-miR-29b-3p
- hsa-miR-29c-3p
- hsa-miR-30c-5p
- hsa-miR-320a-3p
- hsa-miR-328-3p
- hsa-miR-330-3p
- hsa-miR-331-3p
- hsa-miR-339-5p
- hsa-miR-34a-5p
- hsa-miR-373-3p
- hsa-miR-375-3p
- hsa-miR-424-5p
- hsa-miR-484
- hsa-miR-551b-3p
- hsa-miR-608
- hsa-miR-615-3p
- hsa-miR-769-5p
- hsa-miR-877-3p
- hsa-miR-92a-3p
- hsa-miR-93-3p
- hsa-miR-93-5p
- hsa-miR-96-5p
